Organism: Saccharomyces cerevisiae S288C
Source: Saccharomyces Genome Database phenotype annotations (part 4 of 8)

Genes whose perturbation gives this phenotype, continued:
- MEP3: overexpression, large-scale survey PMID:21341307
- MES1: conditional, classical genetics, permissive temperature (23°C) PMID:5377463
- MET12: overexpression, large-scale survey PMID:21341307
- MET14: overexpression, large-scale survey PMID:21341307; null, systematic mutation set PMID:21341307
- MET18: null, systematic mutation set PMID:24151994
- MET22: null, systematic mutation set PMID:24151994
- MET31: overexpression, large-scale survey PMID:21341307
- MET32: overexpression, large-scale survey PMID:21341307
- MET6: overexpression, large-scale survey PMID:21341307
- MET7 (tetrahydrofolate synthase): null, systematic mutation set PMID:21341307; null, systematic mutation set PMID:23021432; null, systematic mutation set PMID:24151994
- MFB1: overexpression, large-scale survey PMID:21341307
- MFT1: overexpression, large-scale survey PMID:21341307; null, systematic mutation set PMID:24151994
- MGA1: overexpression, large-scale survey PMID:21341307
- MGA2: overexpression, large-scale survey PMID:21341307; null, systematic mutation set PMID:24151994
- MGM1: null, systematic mutation set PMID:21341307; null, systematic mutation set PMID:23021432; null, systematic mutation set PMID:24151994
- MGM101: null, systematic mutation set PMID:21341307; null, systematic mutation set PMID:23021432; null, systematic mutation set PMID:24151994
- MGR3: overexpression, large-scale survey PMID:21341307
- MHP1: overexpression, large-scale survey PMID:21341307
- MHR1: null, classical genetics, permissive temperature (30°C) PMID:19806183; null, systematic mutation set PMID:23021432
- MIA40: overexpression, large-scale survey PMID:21341307
- MIC19: overexpression, large-scale survey PMID:21341307
- MIC27: overexpression, large-scale survey PMID:21341307
- MIC60 (Mic60p): overexpression, large-scale survey PMID:21341307
- MID1 (Mid1p): overexpression, large-scale survey PMID:21341307
- MID2: overexpression, large-scale survey PMID:21341307
- MIG1: overexpression, large-scale survey PMID:21341307
- MIG2: overexpression, large-scale survey PMID:21341307
- MIG3: overexpression, large-scale survey PMID:21341307
- MIM1 (Mim1p): null, classical genetics PMID:15326197
- MIP1: null, systematic mutation set PMID:21341307; null, systematic mutation set PMID:23021432
- MIP6: overexpression, large-scale survey PMID:21341307
- MKC7: overexpression, large-scale survey PMID:21341307
- MKS1 (Mks1p): overexpression, large-scale survey PMID:21341307; overexpression, classical genetics, "genetic tug-of-war" method to identify dosage-sensitive genes by measuring the copy number limit fo PMID:23275495
- MLF3: overexpression, large-scale survey PMID:21341307
- MLH1: overexpression, large-scale survey PMID:21341307
- MMF1 (isoleucine biosynthesis protein MMF1): null, classical genetics PMID:11003673
- MMM1: null, classical genetics, ~2.5-fold lower growth rate relative two wt on glucose-containing media PMID:8089172; conditional, homozygous diploid, elevated temperature (37°C), growth similar to wt for up to 20 hours, but after 30 hours growth rate is 2-3-fold less than wt on  PMID:8089172; null, systematic mutation set PMID:21341307
- MMP1: overexpression, large-scale survey PMID:21341307
- MMS1: null, systematic mutation set PMID:24151994
- MMS21: conditional, classical genetics, permissive temperature (30°C), growth defect relative to wt PMID:27510371
- MMS22: null, systematic mutation set PMID:21341307; null, systematic mutation set PMID:24151994
- MMT1: overexpression, large-scale survey PMID:21341307
- MND2: null, classical genetics, permissive temperature (30°C) PMID:12609981; overexpression, large-scale survey PMID:21341307
- MNE1: overexpression, large-scale survey PMID:21341307
- MNL2: overexpression, large-scale survey PMID:21341307
- MNN10: overexpression, large-scale survey PMID:21341307; null, systematic mutation set PMID:24151994
- MNN11: overexpression, large-scale survey PMID:21341307; null, systematic mutation set PMID:24151994
- MNN2: overexpression, large-scale survey PMID:21341307; null, systematic mutation set PMID:24151994
- MNN5 (alpha-1,2-mannosyltransferase MNN5): overexpression, large-scale survey PMID:21341307
- MNN9: null, systematic mutation set PMID:23021432
- MNR2: overexpression, large-scale survey PMID:21341307
- MNS1 (mannosyl-oligosaccharide 1,2-alpha-mannosidase): overexpression, large-scale survey PMID:21341307
- MNT2: overexpression, large-scale survey PMID:21341307
- MNT3: overexpression, large-scale survey PMID:21341307
- MNT4: overexpression, large-scale survey PMID:21341307
- MOB1: overexpression, large-scale survey PMID:21341307
- MOD5: null, systematic mutation set PMID:21341307
- MOG1: null, classical genetics PMID:19806183; null, systematic mutation set PMID:21341307; null, systematic mutation set PMID:24151994
- MOT1: reduction of function, classical genetics PMID:1312673
- MOT2 (CCR4-NOT core ubiquitin-protein ligase subunit MOT2): overexpression, large-scale survey PMID:21341307; null, systematic mutation set PMID:21341307; null, systematic mutation set PMID:23021432
- MOT3: null, systematic mutation set PMID:21341307
- MPC1: null, systematic mutation set PMID:21341307
- MPC2: overexpression, large-scale survey PMID:21341307; overexpression, classical genetics, "genetic tug-of-war" method to identify dosage-sensitive genes by measuring the copy number limit fo PMID:23275495
- MPC3: null, systematic mutation set PMID:21341307
- MPD1: overexpression, large-scale survey PMID:21341307
- MPE1: conditional, classical genetics, permissive temperature (24°C), slow growth at 24°C and 30°C PMID:11713271; overexpression, large-scale survey PMID:21341307; repressible, classical genetics PMID:35584695
- MPF1 (Mpf1p): overexpression, large-scale survey PMID:21341307
- MPP10: overexpression, large-scale survey PMID:21341307
- MPS1: conditional, classical genetics, permissive temperature (25°C), slow growth at 25-30 deg C PMID:32307893
- MPS3: overexpression, large-scale survey PMID:21341307
- MRC1 (chromatin-modulating protein MRC1): overexpression, large-scale survey PMID:21341307; null, systematic mutation set PMID:24151994
- MRD1: overexpression, large-scale survey PMID:21341307
- MRE11: null, systematic mutation set PMID:24151994
- MRF1: null, systematic mutation set PMID:23021432
- MRH1: overexpression, large-scale survey PMID:21341307
- MRL1 (Mrl1p): overexpression, large-scale survey PMID:21341307
- MRM1: null, systematic mutation set PMID:23021432
- MRN1: null, systematic mutation set PMID:21341307
- MRP1: null, systematic mutation set PMID:23021432
- MRP10: null, systematic mutation set PMID:21341307; null, systematic mutation set PMID:23021432
- MRP17 (mitochondrial 37S ribosomal protein bS6m MRP17): null, systematic mutation set PMID:23021432
- MRP2: null, systematic mutation set PMID:23021432
- MRP20: null, systematic mutation set PMID:23021432
- MRP21: null, systematic mutation set PMID:23021432
- MRP51: null, systematic mutation set PMID:21341307; null, systematic mutation set PMID:23021432; null, systematic mutation set PMID:24151994
- MRP7: null, systematic mutation set PMID:23021432; null, systematic mutation set PMID:24151994
- MRPL10: null, systematic mutation set PMID:24151994
- MRPL13: null, systematic mutation set PMID:21341307; null, systematic mutation set PMID:23021432; null, systematic mutation set PMID:24151994
- MRPL15 (mitochondrial 54S ribosomal protein mL57 MRPL15): null, systematic mutation set PMID:21341307; null, systematic mutation set PMID:23021432; null, systematic mutation set PMID:24151994
- MRPL16: null, systematic mutation set PMID:23021432
- MRPL17: null, systematic mutation set PMID:21341307; null, systematic mutation set PMID:23021432
- MRPL20: null, systematic mutation set PMID:23021432
- MRPL22 (mitochondrial 54S ribosomal protein uL22m MRPL22): null, systematic mutation set PMID:21341307; null, systematic mutation set PMID:23021432
- MRPL23: null, systematic mutation set PMID:24151994
- MRPL24: null, systematic mutation set PMID:23021432
- MRPL25: null, systematic mutation set PMID:21341307; null, systematic mutation set PMID:23021432; null, systematic mutation set PMID:24151994
- MRPL27: null, systematic mutation set PMID:23021432; null, systematic mutation set PMID:24151994
- MRPL28: null, systematic mutation set PMID:23021432
- MRPL3 (mitochondrial 54S ribosomal protein mL44 MRPL3): null, systematic mutation set PMID:23021432
- MRPL31: null, systematic mutation set PMID:23021432
- MRPL32: null, systematic mutation set PMID:21341307; null, systematic mutation set PMID:23021432
- MRPL33: null, systematic mutation set PMID:21341307; null, systematic mutation set PMID:23021432; null, systematic mutation set PMID:24151994
- MRPL35: null, systematic mutation set PMID:23021432; null, systematic mutation set PMID:24151994
- MRPL37: null, systematic mutation set PMID:21341307; null, systematic mutation set PMID:23021432
- MRPL38: null, systematic mutation set PMID:21341307; null, systematic mutation set PMID:23021432; null, systematic mutation set PMID:24151994
- MRPL4: null, systematic mutation set PMID:21341307; null, systematic mutation set PMID:23021432
- MRPL40: null, systematic mutation set PMID:21341307; null, systematic mutation set PMID:23021432
- MRPL49: null, systematic mutation set PMID:23021432
- MRPL51 (mitochondrial 54S ribosomal protein mL43 MRPL51): null, systematic mutation set PMID:23021432
- MRPL6 (mitochondrial 54S ribosomal protein uL6m MRPL6): null, systematic mutation set PMID:21341307; null, systematic mutation set PMID:23021432
- MRPL7 (mitochondrial 54S ribosomal protein uL5m MRPL7): null, systematic mutation set PMID:21341307; null, systematic mutation set PMID:23021432; null, systematic mutation set PMID:24151994
- MRPL8: null, systematic mutation set PMID:21341307; null, systematic mutation set PMID:23021432; null, systematic mutation set PMID:24151994
- MRPL9: null, systematic mutation set PMID:23021432; null, systematic mutation set PMID:24151994
- MRPS12: null, systematic mutation set PMID:23021432
- MRPS16: null, systematic mutation set PMID:23021432; null, systematic mutation set PMID:24151994
- MRPS28: null, systematic mutation set PMID:23021432
- MRPS35 (mitochondrial 37S ribosomal protein mS45 MRPS35): null, systematic mutation set PMID:23021432
- MRPS5: null, systematic mutation set PMID:21341307; null, systematic mutation set PMID:23021432
- MRPS8: null, systematic mutation set PMID:23021432
- MRPS9: null, systematic mutation set PMID:21341307
- MRS1: null, systematic mutation set PMID:23021432
- MRS4 (Fe(2+) transporter): null, systematic mutation set PMID:21341307
- MRS6: overexpression, large-scale survey PMID:21341307
- MRT4: null, classical genetics, observed at 25 deg C, 30 deg C and 37 deg C PMID:19797079; null, systematic mutation set PMID:24151994
- MRX1: null, classical genetics, permissive temperature (30°C) PMID:19806183
- MRX14: null, systematic mutation set PMID:21341307; null, systematic mutation set PMID:23021432
- MSB1 (Msb1p): overexpression, large-scale survey PMID:21341307
- MSB3: overexpression, large-scale survey PMID:21341307
- MSB4 (Rab GTPase-activating protein MSB4): overexpression, large-scale survey PMID:21341307
- MSC1: overexpression, large-scale survey PMID:21341307; overexpression, classical genetics, "genetic tug-of-war" method to identify dosage-sensitive genes by measuring the copy number limit fo PMID:23275495; null, systematic mutation set PMID:24151994
- MSC2: overexpression, large-scale survey PMID:21341307
- MSC3: overexpression, large-scale survey PMID:21341307
- MSC7: overexpression, large-scale survey PMID:21341307
- MSD1: null, systematic mutation set PMID:23021432; null, systematic mutation set PMID:24151994
- MSE1: null, systematic mutation set PMID:21341307; null, systematic mutation set PMID:23021432; null, systematic mutation set PMID:24151994
- MSF1: null, systematic mutation set PMID:23021432
- MSH1: null, systematic mutation set PMID:21341307; null, systematic mutation set PMID:23021432; null, systematic mutation set PMID:24151994
- MSH2: null, systematic mutation set PMID:21341307
- MSH6: overexpression, large-scale survey PMID:21341307
- MSI1 (Msi1p): overexpression, large-scale survey PMID:21341307
- MSK1: null, systematic mutation set PMID:23021432; null, systematic mutation set PMID:24151994
- MSL5 (mRNA splicing protein MSL5): overexpression, large-scale survey PMID:21341307
- MSM1: null, systematic mutation set PMID:21341307; null, systematic mutation set PMID:23021432; null, systematic mutation set PMID:24151994
- MSN2: null, systematic mutation set PMID:21341307
- MSN5: null, systematic mutation set PMID:21341307
- MSP1: overexpression, large-scale survey PMID:21341307
- MSR1: null, systematic mutation set PMID:21341307
- MSS116: null, systematic mutation set PMID:21341307; null, systematic mutation set PMID:23021432; null, systematic mutation set PMID:24151994
- MSS18: null, systematic mutation set PMID:21341307
- MSS2: overexpression, large-scale survey PMID:21341307; null, systematic mutation set PMID:21341307; null, systematic mutation set PMID:23021432
- MSS4: overexpression, large-scale survey PMID:21341307
- MSS51 (Mss51p): null, systematic mutation set PMID:21341307; null, systematic mutation set PMID:23021432; null, systematic mutation set PMID:24151994
- MST1: null, systematic mutation set PMID:23021432
- MSW1: null, systematic mutation set PMID:23021432
- MSY1: null, systematic mutation set PMID:21341307; null, systematic mutation set PMID:23021432; null, systematic mutation set PMID:24151994
- MTC1: overexpression, large-scale survey PMID:21341307
- MTC4: null, competitive growth PMID:21191185
- MTC5 (Mtc5p): null, systematic mutation set PMID:21341307
- MTE1: overexpression, large-scale survey PMID:21341307
- MTF1: null, systematic mutation set PMID:23021432; null, systematic mutation set PMID:24151994
- MTF2: null, systematic mutation set PMID:21341307; null, systematic mutation set PMID:23021432
- MTG1: null, systematic mutation set PMID:21341307
- MTG2: null, systematic mutation set PMID:23021432
- MTH1: overexpression, large-scale survey PMID:21341307
- MTL1: overexpression, large-scale survey PMID:21341307
- MTM1 (Mtm1p): null, systematic mutation set PMID:24151994
- MTQ2: overexpression, large-scale survey PMID:21341307; null, systematic mutation set PMID:23021432
- MTR3: overexpression, large-scale survey PMID:21341307
- MUD1: null, systematic mutation set PMID:21341307
- MUP1: overexpression, large-scale survey PMID:21341307
- MUP3: overexpression, large-scale survey PMID:21341307
- MUS81 (Mus81p): overexpression, large-scale survey PMID:21341307
- MYG1: null, classical genetics, slight decrease PMID:19806183
- MYO1: overexpression, classical genetics, "genetic tug-of-war" method to identify dosage-sensitive genes by measuring the copy number limit fo PMID:23275495
- MYO3: overexpression, large-scale survey PMID:21341307
- MYO4: overexpression, classical genetics, "genetic tug-of-war" method to identify dosage-sensitive genes by measuring the copy number limit fo PMID:23275495
- MYO5 (myosin 5): overexpression, large-scale survey PMID:21341307
- NAB3: overexpression, large-scale survey PMID:21341307
- NAM2: null, systematic mutation set PMID:23021432
- NAM7: overexpression, large-scale survey PMID:21341307
- NAM8: overexpression, large-scale survey PMID:21341307
- NAP1: overexpression, large-scale survey PMID:21341307
- NAT1: overexpression, large-scale survey PMID:21341307
- NAT3: null, systematic mutation set PMID:21341307; null, systematic mutation set PMID:23021432; null, systematic mutation set PMID:24151994
- NAT4: null, systematic mutation set PMID:23021432
- NBP2: overexpression, large-scale survey PMID:21341307; null, systematic mutation set PMID:21341307
- NCB2: overexpression, classical genetics PMID:9023340; reduction of function, classical genetics, mutant is nearly inviable PMID:10713169
- NCE102: overexpression, classical genetics, "genetic tug-of-war" method to identify dosage-sensitive genes by measuring the copy number limit fo PMID:23275495
- NCL1: overexpression, large-scale survey PMID:21341307; null, systematic mutation set PMID:24151994
- NCR1: overexpression, large-scale survey PMID:21341307
- NCS2: null, systematic mutation set PMID:21341307; null, systematic mutation set PMID:24151994
- NCS6: null, systematic mutation set PMID:21341307; null, systematic mutation set PMID:24151994
- NCW1: overexpression, classical genetics, "genetic tug-of-war" method to identify dosage-sensitive genes by measuring the copy number limit fo PMID:23275495
- NDC80: reduction of function, classical genetics PMID:23277429
- NDE1: overexpression, classical genetics, "genetic tug-of-war" method to identify dosage-sensitive genes by measuring the copy number limit fo PMID:23275495; null, systematic mutation set PMID:24151994
- NDE2: overexpression, large-scale survey PMID:21341307
- NDI1: overexpression, classical genetics PMID:16436509
- NDT80: overexpression, large-scale survey PMID:21341307; null, systematic mutation set PMID:21341307
- NEM1: null, systematic mutation set PMID:21341307; null, systematic mutation set PMID:24151994
- NET1: null, classical genetics PMID:10219245; overexpression, large-scale survey PMID:21341307; reduction of function, classical genetics, FEAR-deficient mutant PMID:26090959
- NEW1: null, classical genetics, permissive temperature (30°C) PMID:19806183; null, systematic mutation set PMID:21341307; null, systematic mutation set PMID:24151994
- NFI1: overexpression, large-scale survey PMID:21341307
- NGG1: null, classical genetics, minimal medium PMID:8413201; null, systematic mutation set PMID:21341307; null, systematic mutation set PMID:23021432; 1 more
- NGR1: overexpression, large-scale survey PMID:21341307
- NHA1: overexpression, large-scale survey PMID:21341307
- NHP10: null, systematic mutation set PMID:21341307
- NHP2: repressible, classical genetics PMID:15962000
- NHP6A: overexpression, large-scale survey PMID:21341307
- NHX1: overexpression, large-scale survey PMID:21341307; null, systematic mutation set PMID:23021432
- NIP100: overexpression, large-scale survey PMID:21341307; null, systematic mutation set PMID:21341307; null, systematic mutation set PMID:24151994
- NKP2: null, systematic mutation set PMID:21341307
- NMD2: null, systematic mutation set PMID:24151994
- NMD5: null, classical genetics PMID:9852143
- NNK1: overexpression, large-scale survey PMID:21341307
- NOC2: overexpression, large-scale survey PMID:21341307
- NOC3: overexpression, large-scale survey PMID:21341307
- NOG1: overexpression, large-scale survey PMID:21341307
- NOP1: overexpression, large-scale survey PMID:21341307
- NOP12: null, classical genetics, permissive temperature (25°C) PMID:11452019; null, classical genetics PMID:18423200; null, systematic mutation set PMID:21341307; 1 more
- NOP13 (Nop13p): overexpression, large-scale survey PMID:21341307
- NOP14: overexpression, large-scale survey PMID:21341307
- NOP16: null, systematic mutation set PMID:24151994
- NOP53: overexpression, large-scale survey PMID:21341307
- NOP6: overexpression, large-scale survey PMID:21341307; null, systematic mutation set PMID:24151994
- NOP7: overexpression, large-scale survey PMID:21341307
- NOP9: overexpression, large-scale survey PMID:21341307
- NOT5: null, homozygous diploid PMID:22589700; null, systematic mutation set PMID:23021432; null, systematic mutation set PMID:24151994
- NPL3: null, classical genetics, permissive temperature (30°C) PMID:19806183; overexpression, large-scale survey PMID:21341307; null, systematic mutation set PMID:21341307; 2 more
- NPL6: null, classical genetics, elevated temperature (28°C) PMID:16204215; overexpression, large-scale survey PMID:21341307; null, systematic mutation set PMID:21341307; 2 more
- NPP1: overexpression, large-scale survey PMID:21341307
- NPR1: overexpression, large-scale survey PMID:21341307
- NPT1: null, systematic mutation set PMID:21341307
- NQM1: overexpression, large-scale survey PMID:21341307
- NRD1: overexpression, large-scale survey PMID:21341307
- NRG1: overexpression, large-scale survey PMID:21341307
- NRP1: null, classical genetics PMID:19806183; null, systematic mutation set PMID:24151994
- NRT1 (nicotinamide riboside transporter): overexpression, large-scale survey PMID:21341307
- NSI1: overexpression, large-scale survey PMID:21341307
- NSP1: overexpression, large-scale survey PMID:21341307
- NSR1: null, classical genetics, permissive temperature (25°C), strong growth defect relative to wt PMID:11452019; overexpression, large-scale survey PMID:21341307; null, systematic mutation set PMID:21341307; 4 more
- NTF2: dominant negative, classical genetics, overexpression of dominant negative mutant protein inhibits nuclear import due to increased affinity PMID:11489893; overexpression, large-scale survey PMID:21341307
- NUC1: null, systematic mutation set PMID:21341307
- NUM1: null, systematic mutation set PMID:21341307
- NUP116: overexpression, classical genetics, "genetic tug-of-war" method to identify dosage-sensitive genes by measuring the copy number limit fo PMID:23275495
- NUP120: null, systematic mutation set PMID:21341307; null, systematic mutation set PMID:24151994
- NUP133: null, classical genetics, permissive temperature (30°C) PMID:10375630; null, systematic mutation set PMID:21341307; null, systematic mutation set PMID:24151994
- NUP145: reduction of function, classical genetics PMID:8195299
- NUP157: overexpression, large-scale survey PMID:21341307
- NUP170: null, systematic mutation set PMID:21341307; null, systematic mutation set PMID:24151994
- NUP192 (Nup192p): overexpression, large-scale survey PMID:21341307
- NUP53: overexpression, large-scale survey PMID:21341307
- NUP60: null, systematic mutation set PMID:24151994
- NUP84 (Nup84p): null, systematic mutation set PMID:21341307; null, systematic mutation set PMID:23021432; null, systematic mutation set PMID:24151994
- NUR1: overexpression, large-scale survey PMID:21341307
- OAZ1: overexpression, classical genetics PMID:18089576
- OCH1 (initiation-specific alpha-1,6-mannosyltransferase): null, classical genetics PMID:20586114; null, systematic mutation set PMID:21341307; null, systematic mutation set PMID:24151994
- OCT1: null, systematic mutation set PMID:21341307; null, systematic mutation set PMID:23021432; null, systematic mutation set PMID:24151994
- OGG1: overexpression, large-scale survey PMID:21341307
- OLA1: null, classical genetics, slight decrease PMID:19806183
- OLE1 (stearoyl-CoA 9-desaturase): overexpression, large-scale survey PMID:21341307
- OM14: overexpression, classical genetics, "genetic tug-of-war" method to identify dosage-sensitive genes by measuring the copy number limit fo PMID:23275495; null, systematic mutation set PMID:24151994
- OMS1: overexpression, large-scale survey PMID:21341307
- OPI1: overexpression, classical genetics, "genetic tug-of-war" method to identify dosage-sensitive genes by measuring the copy number limit fo PMID:23275495
- OPI3: overexpression, large-scale survey PMID:21341307
- OPI9: null, systematic mutation set PMID:21341307
- OPT2: overexpression, large-scale survey PMID:21341307
- ORC1: overexpression, large-scale survey PMID:21341307
- ORC4: reduction of function, classical genetics, marked reduction in growth rate relative to controls PMID:21358631
- ORM2: null, systematic mutation set PMID:21341307
- ORT1: null, systematic mutation set PMID:23021432
- OSH6: overexpression, large-scale survey PMID:21341307
- OSH7 (oxysterol-binding protein related protein OSH7): overexpression, large-scale survey PMID:21341307
- OST1: overexpression, large-scale survey PMID:21341307
- OST3: overexpression, large-scale survey PMID:21341307; null, systematic mutation set PMID:24151994
- OST4 (olichyl-diphosphooligosaccharide--protein glycotransferase OST4): null, systematic mutation set PMID:21341307
- OST6: overexpression, large-scale survey PMID:21341307
- OTO1: overexpression, classical genetics PMID:25781884
- OTU1: overexpression, large-scale survey PMID:21341307
- OXA1: null, systematic mutation set PMID:21341307; null, systematic mutation set PMID:23021432
- OYE3: overexpression, large-scale survey PMID:21341307
- PAB1: overexpression, large-scale survey PMID:21341307
- PAC10: null, classical genetics, doubling time increased 40% PMID:9463374; null, systematic mutation set PMID:21341307; null, systematic mutation set PMID:24151994
- PAF1: null, systematic mutation set PMID:21341307
- PAH1: overexpression, large-scale survey PMID:21341307
- PAL1: overexpression, large-scale survey PMID:21341307
- PAL2: overexpression, large-scale survey PMID:21341307
- PAM16: conditional, classical genetics, permissive temperature (24°C), reduced growth rates at 24 deg C, 30 deg C, and 37 deg C PMID:17452317
- PAM18: null, classical genetics, permissive temperature (24°C), reduced growth rates at 24 deg C, 30 deg C, and 37 deg C PMID:17452317
- PAP1: overexpression, large-scale survey PMID:21341307
- PAP2: null, systematic mutation set PMID:21341307
- PAR32: null, systematic mutation set PMID:21341307
- PAT1: null, classical genetics, slow growth rate relative to wt PMID:8972867
- PAU16: overexpression, large-scale survey PMID:21341307
- PAU23 (seripauperin PAU23): overexpression, large-scale survey PMID:21341307
- PAU7: overexpression, large-scale survey PMID:21341307
- PAU8: overexpression, large-scale survey PMID:21341307
- PBN1: overexpression, large-scale survey PMID:21341307
- PBP1: overexpression, large-scale survey PMID:21341307; null, systematic mutation set PMID:21341307
- PBP2: overexpression, large-scale survey PMID:21341307
- PBR1: overexpression, large-scale survey PMID:21341307
- PCA1: overexpression, classical genetics PMID:7754711
- PCI8: overexpression, large-scale survey PMID:21341307
- PCL1: overexpression, large-scale survey PMID:21341307
- PCL10: overexpression, large-scale survey PMID:21341307
- PCP1: overexpression, large-scale survey PMID:21341307; null, systematic mutation set PMID:24151994
- PCT1: null, classical genetics, elevated temperature (37°C) PMID:2826147; null, systematic mutation set PMID:21341307
- PDA1: null, systematic mutation set PMID:24151994
- PDC1: reduction of function, classical genetics PMID:10231381
- PDC2: overexpression, large-scale survey PMID:21341307
- PDE2: overexpression, large-scale survey PMID:21341307
- PDI1: overexpression, large-scale survey PMID:21341307
- PDR1: overexpression, large-scale survey PMID:21341307
- PDR16: overexpression, large-scale survey PMID:21341307
- PDR17: null, systematic mutation set PMID:23021432
- PDR18: null, systematic mutation set PMID:23021432
- PDR3: overexpression, large-scale survey PMID:21341307
- PDS1: overexpression, large-scale survey PMID:21341307
- PDX3: null, systematic mutation set PMID:21341307; null, systematic mutation set PMID:23021432
- PEA2: null, systematic mutation set PMID:24151994
- PEF1: overexpression, classical genetics, "genetic tug-of-war" method to identify dosage-sensitive genes by measuring the copy number limit fo PMID:23275495
- PEP12: overexpression, large-scale survey PMID:21341307; null, systematic mutation set PMID:23021432; null, systematic mutation set PMID:24151994
- PEP3: null, systematic mutation set PMID:21341307; null, systematic mutation set PMID:23021432; null, systematic mutation set PMID:24151994
- PEP4: overexpression, large-scale survey PMID:21341307; overexpression, classical genetics, "genetic tug-of-war" method to identify dosage-sensitive genes by measuring the copy number limit fo PMID:23275495
- PEP5 (tethering complex subunit PEP5): null, systematic mutation set PMID:21341307; null, systematic mutation set PMID:23021432
- PEP7: null, systematic mutation set PMID:21341307; null, systematic mutation set PMID:23021432
- PER1: overexpression, large-scale survey PMID:21341307; null, systematic mutation set PMID:21341307; null, systematic mutation set PMID:24151994

Phenotype: vegetative growth: decreased rate
Growth under standard culture conditions (liquid or solid media).
Child terms with annotated genes: vegetative growth: decreased rate (ethanol) (2); vegetative growth: decreased rate (furfural) (1); vegetative growth: decreased rate (acetic acid | furfural | phenol) (4); vegetative growth: decreased rate (zinc sulfate) (1); vegetative growth: decreased rate (manganese(2+)) (1); vegetative growth: decreased rate (hydrogen peroxide) (1); vegetative growth: decreased rate (arginine) (1); vegetative growth: decreased rate (galactose) (81); vegetative growth: decreased rate (sodium chloride) (8); vegetative growth: decreased rate (1,4-dithiothreitol) (40); vegetative growth: decreased rate (dTMP) (1); vegetative growth: decreased rate (5-methyltryptophan) (1)
